# PMC5515741-medi-96-e7264-s001.xlsx-down-regulated DEGs-C15orf41

Organism: Homo sapiens
Source: Enrichr library Rummagene signatures
Set type: gene sets mined from supplementary tables of open-access papers
Resource: https://rummagene.com/

Labelled down (498):
GCOM1, WFDC2, MBNL2, MME, SCRN1, DNAJB5, SCGB1A1, LDB3, CCDC80, RBPMS2, SAMD12, APOBEC3F, PPP1R3C, RARRES2, BCHE, OGN, SEMA3D, MECOM, ITGB6, FGFR1, KRT13, OLFM4, PDZRN4, PARVA, PPP1R12A,
VTCN1, CLIP4, ITGA5, MR1, MAML2, ANO5, ITGA8, AFAP1L2, ITGA2, NNT, PPARGC1A, NTRK2, MID1, S100A6, ANXA1, P3H2, FLNC, ASB2, PRKG2, TSC22D3, EPHA3, KL, MET, GSTA5, CAMK2G,
AMY1B, RBMS3, KRT23, RND3, PNMA1, TGM4, AOX1, TSPAN18, RAB34, EML5, GABRE, SBSPON, NEURL1B, GPX2, EYA1, ALDH2, ISL1, ANO6, FILIP1, GSTM4, LTBP1, COL4A2, TGFB2, HFE, MICOS10-NBL1,
FGFR2, ADAMTS5, AOC3, PRSS23, CDC42EP3, TMLHE, PDGFC, DES, LMO4, KRT5, TMEM35A, PBX1, B3GALT2, CRYZ, LAMB1, PCDH18, LDHB, HOXD11, SEMA6D, PRKCB, ROR2, FERMT2, COL17A1, SMOC1, TUBA4A,
ASS1, GSTA1, TSPAN2, ACTC1, SCPEP1, GJA1, DGLUCY, ARMCX1, SYNM, SORBS1, TGFB1I1, SEMA3C, MYOF, NSG1, SPART, LPAR1, HSPA4L, MCAM, LAMB3, TRIM29, FRMD6, ADCY5, ASPH, ANGPT1, GNAL,
RSPO3, MFN2, ALAD, ADAMTS1, GLI3, RCAN2, SYT16, LPP, GAS6, KLHL13, EFEMP1, ITGA3, DGKH, GSTM1, OAT, EYA4, ANXA8, FCGBP, SCUBE2, CACNB4, SLITRK6, LAMA3, ID4, NDRG2, EDIL3,
MYZAP, VSNL1, PRKG1, MSRB3, SPTLC3, ITGB3, ATP1A2, AQP3, PIK3R1, CNN1, CBX7, WNT2B, ACSL4, DMD, LRCH2, GATA3, TRPS1, PDE4D, PRUNE2, TMEM47, AMY1A, BNC2, TAGLN, SYT1, VSTM4,
SACK1B, SPATA6, PDE5A, ACTG2, FIBIN, PLPP3, ATP1B1, ID3, PCP4, DTNA, ITGA9, TENM2, ANO1, SEC23A, PDE7B, THSD4, CLU, HSPB6, NRXN3, HSPB1, FHL1, COPZ2, PGR, CLVS2, ADCY2,
KLHL5, EFEMP2, UPK1A, GATM, DDR2, POLR2M, AMY2B, ECRG4, KRT19, HOXD13, LGR5, CRABP2, TP63, CFL2, ILK, LSAMP, CHRDL1, DDIT4, ACSF2, PDLIM3, MEIS2, SLC14A1, CES1P1, PARM1, MAMDC2,
AMY2A, RARG, GPRC5B, ZFP36L1, CIBAR1, SLC18A2, TFCP2L1, NEBL, GSTA3, RGN, FBN1, HHIP, NEFH, CSRP1, ACTA2, ASXL3, SLC2A5, POPDC2, CACNA2D1, SDC4, SH3BGRL, MYL6, TCF21, LMOD1, STAC,
COL4A6, FABP3, MSN, PYGM, CKB, ANTXR1, GABRP, WFDC1, PARP6, SPOCK3, SORL1, NEXN, LGALS1, CPED1, GPRASP1, HLF, GSN, FN1, APOBEC3B, KRT7, PTGDS, MSMB, ANXA6, ADGRG6, HECTD2,
ETV5, CASQ2, DPYSL3, BCL11A, APOBEC3H, PDLIM7, DKK3, CD177, CAP2, CAPN6, JAZF1, SPON1, MEIS1, NBL1, GPD1L, SLC22A17, PDLIM1, AMY1C, SLC8A1, CYP4B1, NYNRIN, CRYAB, CHST15, NTN4, PAK3,
PDGFD, MFAP4, LAYN, RERG, CNTN1, CES1, GPM6B, ACACB, SERPINB5, MPZL2, EVA1C, P2RX1, MAP1B, ANXA2, NXPE4, TACC1, APOBEC3G, SNAI2, PRRX1, HACD1, ANXA8L1, LMO3, RAB9B, CCND2, ST3GAL5,
SEMA3A, SLC39A2, FBLN1, MMP2, TFF1, CLSTN2, CAPG, NRP2, HEPH, LMAN1L, PAM, TIMP3, FXYD6, ANXA2P2, PHLDB2, SERPINF1, PTGS1, ALDH1L2, TSHZ3, STXBP5L, COL6A1, GSTM2, IRAG1, GNAO1, ADRA1A,
SELENOM, DNAJB4, ARHGAP20, EDNRA, MPPED2, SERPINB11, PMP22, DBNDD2, ALDH1A2, BCL2, FZD7, S100A16, PLCE1, ITGA1, ABCC9, NCS1, VWA5A, MUC4, PALM2AKAP2, CAVIN1, PALLD, AHNAK2, TEAD1, GSTA2, EFNA5,
PCDH7, ID1, DUOX1, TPM1, KCNMB1, EDNRB, NT5E, TRPC4, PDE8B, ROBO1, BDH2, ALDH1A1, GSTM5, SPATA18, COCH, GBP2, ATRNL1, MASP1, MRAP2, MYL9, NAV2, MYH11, MYLK, FAT4, DENND2B,
NCAM1, FADS2, STK26, KANK1, TRPC1, ITIH5, PIP5K1B, RARB, TGFB3, TIMP2, L3MBTL4, ACSS3, CYP3A5, FXYD6P3, GSTP1, KCNMA1, KCNAB1, SLC24A3, FLRT3, PRNP, ADAMTSL3, TNS1, CAV1, FHL2, GBP1,
APOBEC3D, TPM2, DEPTOR, SVIL, PLP2, PRICKLE2, RAB23, RBPMS, TLN1, FAT2, HSPB8, HOXD10, LARGE1, BMERB1, RRAS, FBXO32, CACHD1, ZNF483, VCL, ST6GALNAC2, ISCU, AMOTL1, C1S, PGRMC1, CALD1,
CORO1C, GBP3, PCDH10, KANK2, SELENBP1, CPA6, FAXDC2, ANO4, ATP2B4, RASD2, CD200, LPCAT2, KCNJ3, ARHGEF25, PDE11A, ITGA7, PLCL1, DST, RBFOX2, LAMA4, ACTN1, CYP4X1, SSPN, METTL24, SPARCL1,
PCDH9, PLBD1, DCN, MKX, SCNN1A, LGALS3BP, KRT15, SRD5A2, NPTN, SLPI, ZNF185, KLF5, APCDD1, ZNF516, PGM5, ZEB1, MAOB, FLNA, MYOCD, TLR3, PLS3, NID1, RNASE4

Study: PMC5515741
